Organism: Homo sapiens
Source: ChEA3 tissue library, urinary
Content: genes co-expressed with the factor in samples of this tissue

Co-expressed genes (300):
ZNF703, ZNF598, ZNF574, EIF4A1P7, INSM1, ADIPOR1P2, EEF1A1P2, ESRRAP1, FKBP4P6, RBM20, SLC25A1P3, HMX1, NBPF17P, PKD1P6, BICC1, RPL7AP73, NXT1P1, GBP1P1, AC006538.4, FOXO3B, FOXD1, CEP57L1P1, GJD2, AC002069.5, PKNOX2,
AJM1, KSR1P1, HMGB1P48, RNPS1P1, PRR18, TUBBP1, ACTBP8, RPL4P5, CTD-2033A16.2, RP11-424C20.2, FEM1AP2, NPM1P14, AC009299.5, AC003006.7, AC037459.4, LRFN1, SMIM45, DNAJB5P1, HNRNPFP1, FAM90A14, CTB-33G10.1, HMGB2P1, RPS2P52, RP11-710M11.1, METTL8P1,
RPL7P54, RP11-2C24.5, EPHA8, RP11-90H3.1, MAPK8IP2, RP11-41L14.1, GNG13, ZNF282, URB2, PBX2P1, FSCN1P1, RP11-227D13.2, KRT18P17, CHCHD2P6, CDC42SE1, RP3-469D22.1, FOXB1, RP11-627K11.1, RP1-309K20.6, MKNK2P1, GAPDHP2, RP6-186E3.1, SCAF1, GSC2, KIF26A,
AC002310.13, RPL5P7, AP000354.2, SEPTIN7P4, KRT18P42, RP11-552E4.2, NHP2P2, HSPA8P8, RP11-166J5.1, RP11-395C17.1, ZNF807P, RP5-1128N12.2, TBPL2, ZFP64P1, RP11-296P7.4, FAM90A8, SEPTIN7P5, RP5-1107A17.2, RPS2P6, ARHGDIA, MNX1, ACTG1P16, POM121L3P, AL050303.12, NBPF13P,
NUTF2P8, POM121L8P, CTD-2571E19.3, RPL27AP5, NF1P5, RP11-356O22.4, RPS2P45, RP5-827C21.1, ISL2, RP11-296L22.7, RP11-561B11.1, TUBB8P4, PRELID3BP6, CCT6P4, HNRNPCL3, FCGR2A, RP11-274J15.2, RP11-713C19.2, BCAR1P1, XRCC6P2, RP11-476M19.1, FRMD8P1, MBD3, RP11-496I2.4, RPSAP10,
KRT18P25, FEM1AP1, RP11-377D9.1, LMTK1, TCAF1P1, FAM90A5, PIEZO1P2, RPL21P127, ZXDA, DUS3L, RP11-528A10.1, RP11-261C10.8, ATP1A3, EEF1GP5, FAM90A9, AC093698.1, HOMER2P2, P2RY11, KCNJ18, RP11-405A12.1, RP11-361F15.5, BCLAF1P1, PPP1R26P1, LPCAT2BP, WBP1LP6,
ALG1L14P, AC098826.4, FZD9, GAPDHP1, ERICH3, RPS26P28, CAPN15, TBL3, SKI, RP11-533F5.2, TNRC18P3, RP11-6K23.1, RSPH6A, RP11-552O4.2, BHLHA9, CTU1, ATF4P4, PHB1P11, RPSAP46, EEF1A1P8, RPL9P18, RP11-125H8.1, FAM90A3, GUCA1B, RP3-347M6.2,
SCAND3, HERC2P10, DHX37, AC012354.8, RP11-278L15.6, H2AC3P, FBXL19, ATP5F1AP3, NTN3, VRK3, PHB1P3, RP5-837M10.1, ANP32D, PROB1, MAP3K10, KIF4B, YY1, ZNF646, RP11-467L19.11, AC127383.1, ZC3H4, NKX2-4, CCDC166, MRPS21P6, KRT18P8,
AC090958.1, UTF1, MKRN4P, LRP3, AC092170.1, CTD-2375G15.1, PRRC2A, PAICSP6, TLX3, CERS1, TWNK, FASTK, RP11-578F21.10, AC129492.1, UBL4B, HNRNPCL4, RPSAP4, FEV, PGGT1BP2, RP11-463C8.4, EIF4BP8, CASKIN1, RP11-12D5.5, RP11-274J2.1, AC021016.7,
SPHAR, NTF6A, NOXO1, ZNF536, ZNF37CP, RPSAP2, TIGD5, FRG2EP, CICP20, RP11-254A17.1, RP11-366M4.1, POLD1, NOC2L, GJC2, FAM90A16, HASPIN, PARP1P1, ELK2AP, RGMB, OSTF1P1, RPL32P31, HSP90AA2P, RP11-83J16.1, PRR7, ZNF142,
AC003002.4, CCT7P2, KMT2B, CDC20P1, AC011530.4, RP11-206P5.2, ZNF787, RGS9BP, DDX54, PAK4, RP3-337H4.6, FBXL14, SETD1B, RAB39A, MARK2P9, HNRNPA1P47, TUBBP10, PRR12, PGAM1P9, RP11-51L5.3, RP11-889L3.1, MAP1S, GRIN3B, RCC2P7, HSP90AA4P,
ZIC2, RP5-961K14.1, PPIAP25, SH2B2, SOCS7, YAP1P1, DAXX, NPM1P33, EDC3, JPH1, SUV39H1, NKX3-2, NBPF25P, ETF1P1, TMEM240, TMEM105, FOXI3, GEMIN4, DPF1, RPSAP61, BRD9P2, RP11-1378G18.1, NF1P7, TLX1, AC002310.11

Transcription factor: GBX2 (gastrulation brain homeobox 2)
